Organism: Homo sapiens
Source: Enrichr library DSigDB
Set type: genes related to a drug: targets, kinase assay hits, perturbation signatures and literature links
Resource: http://tanlab.ucdenver.edu/DSigDB/DSigDBv1.0/

Genes (34):
- NOS2 (nitric oxide synthase 2)
- MAOA (monoamine oxidase A)
- CRH (corticotropin releasing hormone)
- SERPINA3 (serpin family A member 3)
- ESR1 (estrogen receptor 1)
- MIR34B (microRNA 34b)
- ATAD5 (ATPase family AAA domain containing 5)
- HSPB1 (heat shock protein family B (small) member 1)
- CYP3A4 (cytochrome P450 family 3 subfamily A member 4)
- NR3C1 (nuclear receptor subfamily 3 group C member 1)
- BAX (BCL2 associated X, apoptosis regulator)
- EDN1 (endothelin 1)
- NOD1 (nucleotide binding oligomerization domain containing 1)
- MAPK3 (mitogen-activated protein kinase 3)
- GSK3A (glycogen synthase kinase 3 alpha)
- AR (androgen receptor)
- TGFB3 (transforming growth factor beta 3)
- MAPK1 (mitogen-activated protein kinase 1)
- DRD2 (dopamine receptor D2)
- TFF1 (trefoil factor 1)
- GSTM3 (glutathione S-transferase mu 3)
- HSP90AA1 (heat shock protein 90 alpha family class A member 1)
- CCND1 (cyclin D1)
- CYP2C19 (cytochrome P450 family 2 subfamily C member 19)
- JAG1 (jagged canonical Notch ligand 1)
- NR1H4 (nuclear receptor subfamily 1 group H member 4)
- SLC6A14 (solute carrier family 6 member 14)
- TDP1 (tyrosyl-DNA phosphodiesterase 1)
- CYP19A1 (cytochrome P450 family 19 subfamily A member 1)
- NOS3 (nitric oxide synthase 3)
- BCL2 (BCL2 apoptosis regulator)
- PRKCD (protein kinase C delta)
- CITED2 (Cbp/p300 interacting transactivator with ED-rich tail 2)
- HSP90AB1 (heat shock protein 90 alpha family class B member 1)

Set: ZERANOL CTD 00007009
